Organism: Pseudomonas aeruginosa PAO1
Source: Gene Ontology annotations
Aspect: biological process
Evidence codes: IBA biological aspect of ancestor; IEA electronic annotation

Genes annotated directly: involved in, IEA (4):
PA1813 PA4171 PA4336 pfpI

Genes annotated directly: involved in, IBA (5):
- gloA2 (lactoylglutathione lyase)
- gloA1 (lactoylglutathione lyase)
- PA1135 (molecular chaperone Hsp31/glyoxalase)
- PA4167 (2,5-diketo-D-gluconate reductase B)
- PA2719 (hypothetical protein)

GO term: methylglyoxal catabolic process
The chemical reactions and pathways resulting in the breakdown of methylglyoxal, CH3-CO-CHO, the aldehyde of pyruvic acid.
Identifier: GO:0051596
Synonyms: methylglyoxal breakdown; methylglyoxal catabolism; methylglyoxal degradation
Parent terms: is a methylglyoxal metabolic process; is a ketone catabolic process; is a aldehyde catabolic process; is a cellular detoxification of methylglyoxal
